Organism: Homo sapiens
Source: ChEA3, ARCHS4 co-expression library
Content: the 300 genes whose expression follows the factor's most closely across public RNA-seq samples

Co-expressed genes (300):
NBEA, TTC3, MAP2, PTPRD, CSRNP3, CLASP2, APC, FGD4, SOX11, VN1R1, FNBP1L, ANK2, TRIM2, MLLT11, MUPP, NRXN1, ATL1, TULP4, RUFY3, FGF13, ZNF627, RPAP2, ADGRL3, ZNF292, MAGI2,
TCF4, NREP, TUBA1A, GPR137C, GNG2, MARCHF6, FAT3, AKAP9, FSIP2, BRWD1, RNF180, ANKRD36, ATRX, KIDINS220, PGAP1, MAPK10, ZNF772, STMN1, GSTA4, SOX4, INTU, SSBP2, SZRD1, PAK3, ERC2,
ROBO2, PPP1R9A, CXADR, MIPOL1, GRIN2B, TIGD1, NKAIN2, CEP170, N4BP2L2, U2AF2, DCX, ZNF483, CCDC90B, BAZ2B, FRK, MYT1L, FUT9, PAK5, ZNF765, PJA2, HMGB3P7, WSB1, PBX1, CCSER1, RUNX1T1,
EPHA5, FOXG1, RO60, ZC2HC1A, RAB1B, ABI2, RAB5C, ASTN2, CTNNA2, MBD5, ODF2L, ZDHHC15, SUGT1, ZNF117, RUFY2, MAPK8, ZNF737, TMOD2, TRMT9B, EIF5A, PKIA, SATB2, GDAP1, GANAB, USP33,
ASXL3, SDF4, WNK3, AKT3, KIF1B, ZYG11B, LRRC59, KALRN, KCNV1, MAP1B, FZD3, TNRC6B, HDGF, ZNF254, CCDC144BP, FSD1L, RALGAPA1, ORC4, ARHGAP5, PLXNA4, PCDHA4, PFN1, DLG2, CRMP1, PRKCSH,
APH1A, PPIP5K2, ATP9B, AKAP6, TP53BP1, CHD9, TNKS, ZBTB37, NUDT3, WDR1, KIAA1328, UGGT2, TRAF7, XKR4, KIAA0408, PTPRO, ZKSCAN1, NELFB, ZNF708, KCNB1, RAB35, HNRNPL, REEP1, NEXMIF, CFAP69,
DPYSL2, NANOGP4, SCN3A, CHL1, FARP1, RPL8, ARHGDIA, UPF1, ZNF836, ZFP14, FER, REV3L, TBC1D32, IRAK1, ANKRD46, PPFIA2, ARHGEF9, ANO5, ZNF37A, MOGS, P4HB, FBXL20, ZNF598, GNB2, UNC80,
ZSCAN30, CAPNS1, RPL29, TMED9, PPP2R2B, HTN1, PRPF19, PNMA2, LCOR, NRXN3, FAM228B, DAZAP1, PCLO, NOL4, ISY1-RAB43, PPP6R1, ZNF280D, SHPRH, BLTP1, CAPZB, NUCB1, ASB3, PES1, SPTLC3, TKT,
INA, ANK3, HNRNPUL1, LRRC49, MAP3K13, DAAM1, NACC1, NOVA1, ERF, MCF2L2, KIF21A, KLHL7, VARS1, EPHA6, PHIP, SART1, CYP46A1, TRIM28, ADAMTSL3, ADAM32, PCBP1, ZNF124, HNRNPAB, SPATA6L, ZNF562,
BLOC1S6, CCDC144A, FLII, SRD5A1, CCDC88A, YKT6, RIMS2, MYEF2, ZNF626, EIF4G1, PIGFP2, OAZ1, TMEM212, TRIM36, ZNF253, MYO9A, RGS17, CTDNEP1, TMEM259, NXNL2, EFCAB6, WDR47, CHMP4B, EYS, KIF3A,
FBXO15, TFE3, ZNF431, DLGAP1, SANBR, NAP1L3, EIF3B, ZNF382, TPD52L2, RGPD6, TUBB2B, LRRC7, MSN, GUCY1A2, RAB3C, ZNF891, ZNF608, LIN7C, ZNF37BP, BAG6, RPL12, EPM2AIP1, ATAT1, DPYSL5, TEX9,
RER1, ATRNL1, PDS5B, SLC4A8, TBCK, CCDC122, AKR1B15, SYT14, RIMS1, PKM, VPS13B, BMPR2, RTN1, WDPCP, INPPL1, CLN5, SLC4A2, GRM7, ELAVL4, GAD1, KLHL28, ZNF471, NME2, AGO3, KLHL9

Transcription factor: ZNF91 (zinc finger protein 91)
